microRNA set: GO0030686 90s preribosome
Species: Homo sapiens
Database: miEAA, miRWalk GO mature

microRNAs (30):
- hsa-miR-1227-3p
- hsa-miR-132-3p
- hsa-miR-3200-3p
- hsa-miR-30e-5p
- hsa-let-7a-5p
- hsa-miR-25-3p
- hsa-miR-378a-3p
- hsa-miR-769-3p
- hsa-miR-98-5p
- hsa-miR-1260b
- hsa-miR-181b-5p
- hsa-miR-186-5p
- hsa-miR-16-5p
- hsa-miR-30a-5p
- hsa-let-7b-5p
- hsa-miR-22-3p
- hsa-let-7e-5p
- hsa-miR-21-5p
- hsa-miR-17-5p
- hsa-miR-615-3p
- hsa-miR-941
- hsa-miR-378c
- hsa-miR-107
- hsa-miR-125b-5p
- hsa-miR-31-5p
- hsa-miR-221-3p
- hsa-miR-1276
- hsa-miR-24-3p
- hsa-miR-422a
- hsa-miR-34a-5p
